iModulon: Thiamine
Organism: Escherichia coli K-12
Source: iModulonDB, PRECISE 278
Method: independent component analysis of RNA-seq profiles; genes with weights of opposite sign move in opposite directions
Regulator: Thiamine diphosphate
Function: Thiamine biosynthesis
Category: Miscellaneous Metabolism

Genes (11):
- thiE (thiamine phosphate synthase): weight +0.306
- thiF (sulfur carrier protein ThiS adenylyltransferase): weight +0.304
- thiC (phosphomethylpyrimidine synthase): weight +0.301
- thiH (2-iminoacetate synthase): weight +0.300
- thiG (1-deoxy-D-xylulose 5-phosphate:thiol sulfurtransferase): weight +0.285
- thiS (sulfur carrier protein ThiS): weight +0.255
- thiM (hydroxyethylthiazole kinase): weight +0.216
- thiD (bifunctional hydroxymethylpyrimidine kinase/phosphomethylpyrimidine kinase): weight +0.198
- thiB (thiamine ABC transporter periplasmic binding protein): weight +0.134
- thiP (thiamine ABC transporter membrane subunit): weight +0.127
- thiQ (thiamine ABC transporter ATP binding subunit): weight +0.090
